GO term: regulation of G1 to G0 transition
Species: Rattus norvegicus
Database: Gene Ontology annotations
Description: Any process that modulates the frequency, rate or extent of G1 to G0 transition.
Identifier: GO:1903450
Synonyms: regulation of establishment of cell quiescence; regulation of G1/G0 transition
Parent terms: is a regulation of cell cycle process
Regulates: regulates G1 to G0 transition
Child terms with annotated genes: negative regulation of G1 to G0 transition (1); positive regulation of G1 to G0 transition (1)
Aspect: biological process
Evidence codes: ISO sequence orthology

Genes annotated directly (3):
- Rpl23 (ribosomal protein L23): acts upstream of positive effect, ISO
- Rrp8 (ribosomal RNA processing 8): acts upstream of negative effect, ISO
- Mybbp1a (MYB binding protein 1a): acts upstream of negative effect, ISO

Further genes annotated to more specific terms (2):
- Rab11fip4 (RAB11 family interacting protein 4)
- Tp53 (tumor protein p53)
